ATOH1 (atonal bHLH transcription factor 1)
Homo sapiens, ChEA3 tissue library, lung

Content: genes co-expressed with the factor in samples of this tissue

Co-expressed genes (300):
REG4, KLK1, ZG16, PHGR1, KRT20, CLRN3, LGALS4, FCGBP, UGT2B15, BNIP5, CLCA1, TFF3, AOC1, CPLX3, SCRT2, AC152010.1, RP1-302G2.5, LRRC66, HMX2, SOBP, DPYSL5, KCNA2, OLIG1, MTCO2P12, RCOR2,
OGDHL, COL11A2, KCNJ4, KCNH2, SYNDIG1, FEZF1, REP15, IL22RA1, CTNNA2, SH2D6, RP11-635O16.1, ANO7, MYT1, NCAM1, PIMREG, LZTS1, PSD2, IHH, GPC2, POU2AF2, OR14A16, HTR3E, IGSF21, ATG5, CDK5R2,
AZGP1P1, MYBPC2, IGKV2OR2-10, DRD2, GNG13, COL9A3, HPCA, TNNI1, HEPACAM2, HMX3, TSPAN8, CRHR1, DEFA6, PDSS2, KCNC1, HS6ST3, PDZD4, BTNL8, FNDC5, AASDHPPT, NOXO1, SLC26A3, SEPTIN3, POU4F1, MARCKSL1,
PRAME, GJC3, DEFB105B, MMP11, CRMP1, SRPK3, TMPRSS5, XKR7, PDE2A, GRM2, TMEM151B, HOXC4, FER1L6, RASD2, NHLH1, CCDC92B, CRACD, CDH22, VILL, LRRC56, RP11-656G20.1, NYAP1, MEP1A, RGS13, CAPN9,
MCF2L, RP4-604G5.3, RBFOX1, SLC18A3, PGBD4P5, STMN3, SOWAHA, KLHDC8A, OR4F5, CHAT, TFF2, CDHR5, DSCAML1, EMILIN3, SPSB4, SLIT1, ARNT2, AC245015.1, PDX1, CTSE, RSPO4, CEACAM5, ACTL6B, B4GALNT4, IL17RB,
ST6GALNAC1, AL513122.2, LRRC14B, NCAN, FAR2P4, MLN, TFF1, RAB39A, CNR1, CASR, TM4SF5, DLGAP3, SEMA6C, MYO1A, TUBB2B, AMN, IGLV11-55, TFDP1, SLC8A2, HOXC9, EFNA3, NKAPD1, NKX2-4, HES6, CNPY1,
KIF1A, ESPN, RP11-1109M24.7, NXPH4, RPL5P19, ARHGEF19, SCRT1, RPTN, CNP, RTN4R, BRSK2, ADORA1, CBFA2T2, MEX3A, APOBEC1, HRH3, ADGRB2, BTBD17, POU2F3, ENTPD8, DLAT, B3GALT5, HDAC2, MAGEA9B, RFLNA,
RBM38, RASSF6, RIMS3, FAM222A, AZGP1, SOX9, SLC44A3, PLEKHG5, L1CAM, MAGEA12, KCNQ4, EPS8L3, OLIG2, RP11-834C11.12, HMGB3P13, MAPK8IP1, RUNDC3A, SAP25, RP11-77K12.7, MTRES1, LRRC26, CEACAMP5, QRSL1, CHGA, MPP2,
ANXA10, EN2, TSPOAP1, ATP2B2, USP28, HOXC6, MAPK8IP2, CNIH2, TUBA1A, TRPM5, PODXL2, RIMBP2, WSCD1, NEFH, CCDC188, GOLGA7B, MUC13, GAL3ST3, ONECUT2, DGKZ, BRSK1, IGHVII-78-1, MUC17, LOC102724560, TMEM121B,
RGS8, APOB, RP11-169D4.4, ALDOB, HOXC5, ISM2, TMEM74, RAC3, SCGB1D2, LINGO1, CAMKV, NKAIN1, RP11-555K2.2, BMP7, PCDH8, CHDH, LMAN1L, CYP4F27P, PDIA2, RP3-359N14.1, USP41P, SPINDOC, PSD, ADCY1, MGAM2,
SLC67A1, HLA-DPB2, PTPRN2, GPR6, RTN3, TMEM198, AP006294.2, MSANTD4, CKB, HMGCS2, PLEKHA6, ISX, HOXA10, FXYD6, TMEM179, MAGEA2, CLPSL2, FEV, IGHVII-62-1, TCAM1P, FOXO6, SCG3, LYPLA1, KIF5A, SRCIN1,
B3GAT1, DPYSL3, TPD52, CBX2, ASPNAT, CENPV, CHRNB2, IGHVII-53-1, BCAS1, ACTL8, H3-3A, MAST2, FAR2P1, UTS2R, HOXC10, MT3, CELSR3, KMT5C, CAMKK1, UBE2QL1, VIL1, CLDN23, BCL7A, TIGD3, SYT7
